Organism: Xenopus tropicalis
Source: Gene Ontology annotations
Aspect: biological process
Evidence codes: IEA electronic annotation

Genes annotated directly (1):
- chdh (choline dehydrogenase): acts upstream of or within, IEA

GO term: glycine betaine biosynthetic process
The chemical reactions and pathways resulting in the formation of glycine betaine, N-trimethylglycine.
Identifier: GO:0031456
Synonyms: glycine betaine anabolism; glycine betaine biosynthesis; glycine betaine formation; glycine betaine synthesis; N-trimethylglycine biosynthesis; N-trimethylglycine biosynthetic process
Parent terms: is a amino-acid betaine biosynthetic process
